Transcription factor: Ikzf1 (IKAROS family zinc finger 1) (part 1 of 6)
Species: Mus musculus
Database: UniBind robust binding sites
Method: ChIP-seq peaks with a well-placed motif match, within 1000 bases of a transcription start site; from most of the collection's experiments

Genes with a site, most supported first (15788):
Casp8, Polm, C230035I16Rik, Mcrs1, 1700120C14Rik, Lpp, Cenpq, Mmut, Tmem109, Acp2, ENSMUSG00000086206, Arhgap1, Zfp408, Dtwd1, Fam227b, Fam110a, Tlr2, Bag1, Chmp5, Pop7, 9130604C24Rik, ENSMUSG00000097321, Bola2, Slx1b, Zfp668,
Ciao2b, Itgb1, Tbrg1, Rab11a, Bivm, Trip12, Ube2f, Rassf5, Gm28556, Ncstn, Copa, Tagln2, Nvl, Cnih4, Trmt11, Tbc1d32, Vps26a, Hsp90b1, Ttc41, ENSMUSG00000092686, Rnf185, 8430429K09Rik, Ppp4r3b, ENSMUSG00000086725, Mtif2,
Mir7671, Tbkbp1, Mtnap1, Vcf1, Tmc6, Sirt7, Mir6936, Jkamp, L3hypdh, Tmem229b, Gdi2, Wdr37, Gm48374, ENSMUSG00000113440, Exoc2, ENSMUSG00000056257, Wrnip1, Pdcd6, Erbin, Smim15, Fhit, Dcp1a, Mrpl52, Mphosph8, Btf3-ps18,
Bnip3l, Polr3d, Mir320, Gfus, Xrcc6, Pfkm, Senp1, ENSMUSG00000097150, Tfcp2, Aaas, Gm36246, Thap7, Gm49785, Acap2, Tnk2, C2cd2, Lnpep, Nfya, Oard1, Napg, Tcf4, Ttc9c, Snora57, 1810009A15Rik, Mir5136,
Gm49416, Chuk, Shoc2, Bbip1, Frmd4a, Dnajc1, Gm25541, Gm13421, Cntrl, Prpf40a, Arl6ip6, Emc4, Arhgap11a, Kat14, Pet117, Gm14321, Stx16, Slc33a1, ENSMUSG00000074513, Mrpl24, Rmdn1, Txndc12, Dmap1, Tmem222, Rps6ka1,
Nup54, Fis1, Mrps33, Mrps25, Ogg1, Gm15492, Etv6, Zbtb45, Gm44686, Ints4, Emsy, Zfp143, ENSMUSG00000073867, Fus, Bet1l, Ric8a, Mir27a, Mir24-2, Mir23a, Gm26532, Mir3074-2, Mlkl, Arih2, Cmc1, Gm17399,
Xiap, Alg13, Mcm3, Sumo1, Mettl21a, Gm28982, A630001G21Rik, Ccdc93, Csrp1, Igsf8, ENSMUSG00000104351, Tnfaip3, Echdc1, ENSMUSG00000110830, Gstt2, Agpat3, Sirt6, Ric8b, Cradd, Rap1b, Slc35e4, 4930412M03Rik, Pigl, 5730455P16Rik, Ddx52,
Myo19, Pigw, Nme1, Nme1-nme2, Vps25, Gpatch8, Amz2, ENSMUSG00000085434, Strn3, Baz1a, Gm20403, Klhl28, Togaram1, Tmx1, Ptgr2, Slirp, ENSMUSG00000079036, Vrk1, Mplkip, Sugct, Zscan12, Ripor2, Pak1ip1, A730081D07Rik, Rasa1,
Rpl15, Nkiras1, Ppp3cb, 1810062O18Rik, Mapk1ip1l, ENSMUSG00000114977, Ap5m1, Exoc5, Trim35, 1700001G11Rik, ENSMUSG00000114446, Ccar2, Gtf2f2, Elf1, Trappc9, Slc45a4, Commd5, ENSMUSG00000005983, Ift38, ENSMUSG00000103481, Mzt2, Top3b, Psmd2, Lsg1, Hspbap1,
Tfg, Mrpl39, Tmem242, Wdr27, 1600012H06Rik, Zfp13, Luc7l, Cd2ap, Plin3, Gpr108, Hnrnpll, Mib1, Zfp35, Malt1, ENSMUSG00000117888, Mrpl21, Ighmbp2, Sipa1, Ehd1, Gm14963, Hnrnpul2, Ifit2, Cuedc2, Ptpa, Fubp3,
Orc4, Mbd5, Accs, Pank2, Fkbp1a, ENSMUSG00000087433, Slc9a8, Ogfr, Crtc2, Vps72, Gabpb2, Gm16740, Ddx20, Strip1, ENSMUSG00000078604, Trmt10a, Mttp, Zzz3, Dpy19l4, Parail, Pigo, Orc1, Prpf38a, Rad54l, Mtfr1l,
Lypla2, Tyms, Utp3, Mrps18c, Helq, Gm43511, Pigg, Gm43081, Tchp, Pheta1, ENSMUSG00000104719, Trim56, Gcc1, Ubn2, C87436, Gm5112, Zfp384, Zfp61, Plekha4, Eed, E230029C05Rik, Fchsd2, Psma1, Pidd1, Gm21769,
2610005L07Rik, Rwdd4a, Trappc11, Gm45546, Zfp617, Nup93, Cog8, Nip7, Nfat5, Tcf25, Dync2h1, Dcun1d5, Gm47175, Snupn, Bbs4, Gm48855, Pdcd7, Trip4, ENSMUSG00000056418, Cish, Gm17040, Rassf1, Gm20661, Shisa5, Cmtm7,
Tcea1, Cnnm4, Ppil3, Nif3l1, Wdr12, Sp140, Atg16l1, Hjurp, Hdlbp, Dtymk, Steap3, Actr3, F730311O21Rik, Klhl20, Dusp12, Gm26620, Ndufs2, Ufc1, Cep170, Akt3, Sde2, Fbxo28, Tatdn3, Nsl1, Cr1l,
Gm31763, Snrpd3, Gucd1, Timm13, Gas2l3, Gm34574, Ccdc59, Mettl25, Nup107, Cdk2, Ascc2, Ppp3r1, Rtn4, Hspa4, Rai1, Grap, Dhrs11, 4930502E09Rik, Cltc, Spag9, Kat7, Gm11520, Phb1, Gngt2, ENSMUSG00000085578,
4833417C18Rik, Cwc25, Becn1, Tmem101, Armc7, Jmjd6, Mettl23, Tmc8, Cenpo, Atxn7l1, G2e3, Mettl28, Srp54a, Mis18bp1, Fut8, ENSMUSG00000112150, Atp6v1d, Eif2s1, Zfyve1, Mideas, Sptlc2, Dglucy, Ubr7, Gm20604, Gon7,
Gm28051, Akr1e1, ENSMUSG00000094772, E2f3, Serpinb9, Ippk, ENSMUSG00000114554, Ap3b1, Gm9776, Actr8, Acin1, 1700123O20Rik, Bcl2l2, Gm20521, Ska3, Mrpl57, 9930012K11Rik, Fhip2b, Rpl37, Lmbrd2, Skp2, Oxr1, Atad2, Trib1, Txn2,
Gm36738, Gm49476, Desi1, Bcdin3d, Cox14, Pfdn5, Mettl22, Pmm2, Tmem186, Mpv17l, Pdxdc1, Ube2l3, Rimbp3, Dynlt2b, Gsk3b, Gabpa, Atp5pf, Tulp4, ENSMUSG00000085705, Gm50433, Zfp229, Kifc5b, Rasal3, Cyp4f16, Cyp4f41-ps,
Zfp472, Tbc1d5, Rab5a, Sting1, Rnf14, Srfbp1, Phax, Aldh7a1, Rbm22, Fbxo38, Spink10, Rnmt, Aldh3b1, Ndufv1, Rasgrp2, Patl1, Klf9, Ubtd1, Kazald1, Ldb1, Nfkb2, Slk, Gsto2, ENSMUSG00000092966, Itprip,
ENSMUSG00000097636, Zdhhc6, Vti1a, Psd4, Med27, ENSMUSG00000085397, Rab14, Phospho2, P2rx3, Madd, Dgkz, Slc35c1, Alkbh3, Hsd17b12, Ndufaf1, Eif3j1, ENSMUSG00000104603, Sppl2a, Dusp2, Stk35, Ubox5, Fastkd5, Pcna, ENSMUSG00000087377, AU019990,
Nsfl1c, Dynlrb1, Oser1, ENSMUSG00000099632, Zfp335, Zfp335os, Zmynd8, Prex1, Zfp64, Gnas, Prkci, Pik3ca, Gm26850, Golim4, Gm37256, Msto1, Scamp3, Ints3, Mindy1, Mcl1, Tars2, Nras, Ampd2, Gm12500, Extl2,
Slc30a7, Dapp1, Gbp7, Lrriq3, Fpgt, Virma, Pip4p2, Ripk2, Ubap1, Tln1, Creb3, Clta, Zcchc7, Nrdc, Tmem69, Btbd19, Rpa2, Stx12, Aunip, Fbxo42, Rer1, Morn1, Faap20, Aurkaip1, Abhd1,
ENSMUSG00000101678, Gtf3c2, Gm43852, Slc2a9, Ncapg, 1600023N17Rik, Klf3, Rhoh, Nfxl1, Usp46, Srd5a3, Cox18, Ankrd17, Myo1h, Oasl2, Oas1c, Oas1b, Chchd2, Asl, Znhit1, Gnb2, Mospd3, ENSMUSG00000105408, Zscan21, ENSMUSG00000108207,
Tnpo3, Gimap9, Tet3, Cct7, Pradc1, Gm45217, Nr2c2, Gm20705, Bhlhe40, 0610040F04Rik, Hnrnpf, Kdm5a, Gm15856, Parp11, Arhgdib, Tfpt, Prpf31, Clcn4, Mir5620, Zfp94, Rps19, Zfp574, Zfp780b, Map4k1, Eif3k,
Zfp790, Tbcb, Polr2i, Rras, Ppp1r15a, Mef2a, Fanci, Zfp710, Gm21057, Ppme1, C2cd3, Gm44545, Lrrc51, Trim34a, Lat, Itgal, Wdr11, Ate1, 2310057M21Rik, Mrgpre, Champ1, Gm10060, Mrps31, Gm45453, Gins4,
Tnks, ENSMUSG00000054247, Naf1, Med26, Chd9, Pdf, Cdt1, Tsnax, Gm45805, Rbm34, Birc3, Cep57, Chordc1, Zfp26, Hinfp, Pts, Gm47077, Imp3, Parp16, Ciao2a, Aste1, Nek11, Oxsr1, Atp7a, Huwe1,
Rps6ka3, Eloc, Ptpn18, Arid5a, Tbc1d8, Nab1, Osgepl1, Maip1, Tyw5, Kctd18, Fzd7, Fzd5, Idh1, Atic, Arpc2, Rhbdd1, Eif4e2, Gin1, Ppip5k2, Pam, Vps4b, Gm37954, Srgap2, Zbed6, Zc3h11a,
Atp2b4, Ube2t, Uchl5, Smg7, Stx6, Cenpl, Dars2, Pigc, Gm38304, Kifap3, Pou2f1, Gm26665, Nuf2, Usf1, Pigm, Sdccag8, ENSMUSG00000086350, Cox20, Drc8, Spata17, Gpatch2, Dtl, Abracl, LOC139637970, Tbpl1,
L3mbtl3, Arhgap18, Foxo3, Prdm1, Gm47992, Sbno2, Tcf3, Sgta, Tjp3, Txnrd1, Washc3, Elk3, Metap2, ENSMUSG00000112402, Tmbim4, Rps26, Tbrg4, Rab1a, Aftph, Med7, G3bp1, Faxdc2, Pemt, Aldh3a2, Elac2,
Polr2a, Ankfy1, Vps53, Blmh, Dhrs13, Dhrs13os, Nf1, Utp18, Mbtd1, Zfp652, Zfp652os, Abi3, Pip4k2b, Mir8102, Rara, Nkiras2, Nbr1, Arhgap27, ENSMUSG00000106014, Strada, Smarcd2, Polg2, Cep95, Slc16a6, Sphk1,
Sec14l1, Syngr2, Gm20708, Ptrhd1, Atad2b, ENSMUSG00000113669, Dus4l, Cog5, Psma6, Gm11042, ENSMUSG00000113031, Plekhg3, Mir5135, Gpatch2l, Snw1, Nrde2, Wars1, Wdr25, Gm48248, Nol7, Lman2, Rgs14, Grk6, Fancc, Homer1,
ENSMUSG00000114586, Nudt13, Eaf1, Dph3, Oxnad1, Chd8, Gm43766, Ajuba, Cryl1, Lcp1, Wbp4, Sugt1, ENSMUSG00000088971, Ubac2, ENSMUSG00000102112, Nipbl, Myo10, Vps13b, Ywhaz, Klf10, Parp10, Tob2, Srebf2, Serhl, Endou,
Prkag1, Tmt1a, Zfp385a, Marf1, Parl, Pcyt1a, Wdr5b, Arhgap31, Atg3, Slc35a5, 4930453N24Rik, Gm49604, Gm5165, Zfp945, Traf7, Snord60, Rab26os, Zfand3, Gm50019, Slc35b2, Srf, Ccnd3, Rab12, Zbtb14, ENSMUSG00000117069,
ENSMUSG00000073374, Birc6, Srsf7, Ttc39d, Zfp24, Etf1, Ankhd1, Diaph1, Gm23205, Tnfaip8, Hmgxb3, Slc14a1, Unc93b1, Fibp, Ccdc88b, Gpr137, Bad, Slc15a3, Zfp91, Lpxn, Gm44505, Ostf1, Nmrk1, D030056L22Rik, Smc5,
Btaf1, Entpd7, ENSMUSG00000117848, Fbxw4, Stn1, Sfr1, Nudt5, Cdc123, Celf2, Abi1, Uap1l1, Spaca9, ENSMUSG00000090157, Eng, Rabepk, Gm35202, Zbtb6, Gm25081, Stam2, Gpr155, ENSMUSG00000087176, Wipf1, Rbm45, Slc39a13, Cep152,
Galk2, Itpa, Cst3, Eif6, Gm16098, Tti1, Rprd1b, Ywhab, Acot8, Zswim3, Nceh1, Abhd18, Mir8120, Cks1b, Shc1, Slc39a1, Vps45, St7l, Capza1, Cttnbp2nl, Bcl10, Lyrm2, Smim8, Col15a1, Txn1,
Slc31a1, Fkbp15, Tlr4, Rraga, Tut4, Ipp, Ppcs, Zmynd12, Macf1, ENSMUSG00000081647, Gm13033, Fgr, Pex10, Krit1, Ankib1, ENSMUSG00000106269, Maea, Sh3tc1, Bod1l, Gm43183, Gm43184, Sec31a, Dr1, Mlec, Rab35,
1110006O24Rik, Prkab1, AI480526, Gm15747, Gm42907, Gm42651, Psph, Cct6a, Bcl7b, ENSMUSG00000106913, Ywhag, Plod3, Mir8116, Ufsp1, Usp12, Gm15409, Gm15408, Uspl1, Mm2pr, Pon3, Fam3c, Rbm28, Tmem209, Ssmem1, Casp2,
Gimap5, Malsu1, Ccdc126, Tex261, Foxp1, Arpc4, Grcc10, Rnu7, Isoc2b, ENSMUSG00000098900, ENSMUSG00000110105, Chmp2a, Fbxo46, Ercc1, Tomm40, Lncob1, Gm44659, Hnrnpl, Rasgrp4, Kmt2b, 1600014C10Rik, Etfb, Etfbl, Zfp719, Vrk3,
Zfp473, ENSMUSG00000074141, Cyfip1, Klf13, Isg20, Sema4b, Ngrn, Fes, Ramac, Ctsc, Picalm, 2310010J17Rik, Mrpl48, Arap1, Eif3f, Tmem9b, 4930431P19Rik, Arl6ip1, Vps35l, ENSMUSG00000108979, Lyrm1, Eef2k, Coro1a, Pagr1a, Pagr1b,
Kif22, Spn, Zfp764, Prr14, Zfp629, Gm45785, Tpcn2, Ing1, 6820431F20Rik, ENSMUSG00000110148, Plpp5, Ppp2cb, Tssk6, Ap1m1, Nwd1, Nudt21, Ogfod1, Psme3ip1, Rspry1, Txnl4b, Dhx38, Dhodh, Gabarapl2, Gins2, ENSMUSG00000097773,
Gm37497, Cbfa2t3, Icam1, AB124611, Yipf2, Timm29, Matcap2, Commd4, Stoml1, Nptn, Uaca, Bnip2, Gm28731, Polr2m, Dnajc13, Gm37563, Rpl29, Abhd14b, Hyal3, Naa80, Gpx1, Gm37401, Pola1, Gprasp1, Armcx5,
Mid1, ENSMUSG00000097797, Ly96, Uggt1, Kansl3, Lipt1, Mrpl30, Mitd1, Ercc5, Mars2, Bzw1, Nbeal1, Ino80d, Ino80dos, Smarcal1, Stk11ip, Itm2c, ENSMUSG00000087538, Capn10, Fam174a, Clasp1, Ralb, Dbi, 3110009E18Rik, Eif2d,
Elk4, Lax1, Ddx59, 9230116N13Rik, Dennd1b, Ro60, Gm29170, Gm46246, Prdx6, Vamp4, Ccdc181, Sft2d2, Arhgap30, Degs1, Taf1a, Ints7, Hsd11b1, Mthfd1l, Rmnd1, Dcph1, Ulbp1, Med23, Rwdd1, ENSMUSG00000045391, Cdk1,
Slx9, Sumo3, Trappc10, Midn, Btbd2, Polr3b, ENSMUSG00000097309, Pwp1, ENSMUSG00000054027, Rab21, ENSMUSG00000112301, Rassf3, Tbk1, Rbms2, Bloc1s1, Thoc5, Ccm2, Spred2, Actr2, Sptbn1, Ublcp1, Rufy1, Ccdc69, Zkscan17, 4933439C10Rik,
Alkbh5, Adprm, Sco1, Per1, Fxr2, Xaf1, Cpd, Nsrp1, Mir423, Crlf3, Vmp1, Ptrh2, Mrpl27, Eme1, Stard3, 1700003D09Rik, Smarce1, ENSMUSG00000065944, 4930417O22Rik, Gosr2, C130046K22Rik, Pecam1, Milr1, Ddx5, Arsg,
Cd300lf, Snhg16, Cyth1, Wdcp, Ddx1, Dock4, Zfp277, Eapp, ENSMUSG00000096349, Rin3, Eif5, Brf1, Pfkp, Gtpbp4, Ggps1, Inhba, Cmah, ENSMUSG00000084788, Prpf4b, ENSMUSG00000113170, Gm47732, Riok1, Cage1, Mcur1, Syk,
Idnk, Tut7, ENSMUSG00000114354, Gm28557, ENSMUSG00000112964, Gm47469, ENSMUSG00000089940, Serinc5, Pik3r1, Pde4d, Gpbp1, Gm15326, Ndufs4, 4833420G17Rik, Gng2, Saysd1, Mrps16, Gm26660, ENSMUSG00000104183, Hesx1, Nek4, Mettl6, Ankrd28, Samd4, Rnase4,
Ang, ENSMUSG00000096030, Ngdn, Irf9, Ipo4, Cpap, Parp4, Nup58, Dleu2, Wdfy2, Mir8098, Hmbox1, Ints9, Rb1, Med4, Obi1, Stk24, Tmtc4, Ttc33, ENSMUSG00000087532, Drosha, 6030458C11Rik, Retreg1, Polr2k, ENSMUSG00000116289,
ENSMUSG00000100880, ENSMUSG00000101132, Gm37042, Exosc4, Adck5, Slc33a2, C030006K11Rik, Ift27, Gm49694, Csf2rb, Eif3l, Grap2, A430088P11Rik, Zc3h7b, Nfam1, Rrp7a, Gtse1, Pced1b, Larp4, ENSMUSG00000100084, Pou6f1, 1110013H19Rik, Cbx5, Zfp597, Naa60,
Gm20695, ENSMUSG00000087168, Zc3h7a, Klhl6, Rnf168, Zfp148, 1700007L15Rik, B4galt4, Ltn1, Synj1, Chaf1b, Rsph3b, Gm49719, T2, Fam120b, Gm6712, Zfp160, ENSMUSG00000098164, Mrps34, Eme2, Mettl26, Ergic1, Cyp4f13, Rpl7l1, Kat2b,
Sh3gl1, Fem1a, Rpl36, Dennd1c, Man2a1, Ddx11, Tgif1, Lbh, Eif2ak2, Fbxo11, Ppp1r21, Gm28529, Epc1, Rab18, Rock1, Osbpl1a, Mapre2, Rprd1a, Iws1, Wdr36, Epb41l4aos, Gm23639, Fam13b, Pggt1b, Gm50228,
Mims1, Lipg, Zfp407, Rttn, Mir6359, Tcirg1, Eif1ad, Banf1, Map4k2, Mark2, Ubxn1, Anxa1, Apba1, Jak2, Uhrf2, Cstf2t, Noc3l, Nolc1, Wbp1l, Xpnpep1, Mindy3, ENSMUSG00000086340, Arhgap21, Tmem250, Agpat2,
Ntng2, Fpgs, Stxbp1, Gsn, Arpc5l, Kynu, Rbm43, Gpd2, ENSMUSG00000054181, ENSMUSG00000086603, Psmd14, Gm13565, Itga4, Itgav, Ssrp1, Dnajc24, ENSMUSG00000074981, Wdr76, Mfap1a, Ap4e1, Blvra, Tmem87b, Chchd5, Snrpb, Mkks,
Slx4ip, Gm56450, Snrpb2, Thbd, Raly, Cnbd2, Scand1, Tgif2, 5730471H19Rik, Sla2, Rpn2, Mroh8, Manbal, Sys1, Slc17a9, Dnajc5, Lrrcc1, Ca13, Mfsd8, Gm2011, Setd7, Gfm1, Lxn, Mfsd1, Kpna4,
Ash1l, Dap3, Tpm3, S100a13, S100a1, Pogz, ENSMUSG00000085956, Aph1a, Gm42743, Gm20628, H2bc18, Fcgr1, Slc22a15, Tmem167b, Taf13, Sass6, Trmt13, Dnttip2, Ap1ar, Gm43653, Ints12, Gstcd, Gbp5, Kyat3, Tmem68,
Tgs1, Ccnc, Casp8ap2, Dnaja1, Mir207, Dcaf12, Melk, Rnf20, Akna, Mier1, Oma1, Ttc4, Kti12, Spata6, Cmpk1, Gm24045, ENSMUSG00000028698, Prdx1, Ccdc163, Mmachc, Cap1, Sf3a3, Ago3, Phactr4, Slc9a1,
Mir5122, Ddost, Dhrs3, Nadk, Dmtf1, Rint1, Tbc1d14, Pgm2, N4bp2, ENSMUSG00000106978, Gm9958, Sdad1, Hsd17b11, Gbp9, Gtpbp6, ENSMUSG00000094377, ENSMUSG00000096243, Bicdl1, P2rx4, Setd1b, Hip1r, Snrnp35, Gusb, Crcp, Mir7228,
Ssc4d, Ift22, ENSMUSG00000090873, Epo, Spacdr, Polr1d, Pan3, Gm43150, Brca2, Rfc3, Tes, Gm15473, Snd1, Calu, Akr1b10, Agk, Ssbp1, Gimap6, Tmem176a, Tmem176b, Skap2, Gm44077, Pole4, Spr, Sec13,
Gm43863, Bms1, Cops7a, Gm43635, ENSMUSG00000085039, Leng8, D030047H15Rik, Zfp524, Gm44973, Zfp444, Zfp235, Xrcc1, Arhgef1, Megf8, B9d2, Ccdc97, Fbl, ENSMUSG00000109015, Gmfg, Gm44702, Mir3569, Uba2, Zfp715, Pnkp, E2f8,
Nipa2, ENSMUSG00000087178, Herc2, Gm34121, Polg, ENSMUSG00000108599, Il16, Tlnrd1, Pcf11, Rsf1, Tsku, Coa4, Rab6a, ENSMUSG00000052749, Trim30a, Swap70, Dctn5, Palb2, Ppp4c, Tmem219, Phkg2, Gm28198, Fbxl19, Orai3, Hsd3b7,
Pgghg, Tspan4, Erich1, ENSMUSG00000074461, Ckap2, Plpbp, ENSMUSG00000091154, Gm38414, Tmem192, Gm45242, Nat2, Zfp869, Zfp866, Atp13a1, Ndufa13, Ssbp4, Mcm5, Slc10a7, Elmod2, Adcy7, Gm45640, Exoc3l, Znrf1, Klhdc4, ENSMUSG00000077421,
Mtmr2, Med17, Zfp317, Zfp809, Msantd2, Gramd1b, Tbcel, Gm47204, Npat, Atm, Pstpip1, Man2c1, Man2c1os, Neil1, Ppcdc, Arih1, Pkm, Lrrc49, Pias1, Csnk1g1, ENSMUSG00000087052, Snx14, Plscr1, Nmnat3, Cep70,
Pik3r4, Slc25a20, Map4, Glb1, Tmppe, Cnot10, Slc25a38, Otud5, Uba1, Prkx, Prrg1, Ribc1, Smc1a, Rab9, ENSMUSG00000088916, Terf1, Gm28095, D030040B21Rik, Prim2, 1700001G17Rik, ENSMUSG00000100280, Sema4c, Poglut2, Gm37242, Gm37760,
Fam117b, Rnf25, Stk36, Tuba4a, Mrpl44, Dock10, Fbxo36, Septin2, Sept2, Gm28536, Relch, Pign, Fam72a, Btg2, Platr1, ENSMUSG00000096712, Rnpep, Timm17a, Camsap2, Zfp281, Platr23, Gm37045, Rgs2, Ivns1abp, ENSMUSG00000100954,
Gm38238, Rgl1, Ncf2, Rnasel, Gm9530, Tor3a, Cop1, Cacybp, 4933417C20Rik, Mpc2, Dcaf6, Fh1, Gm37306, Gm38293, Tlr5, Hhat, Akap12, Mtrf1l, Gm48614, Utrn, Fuca2, Bclaf1, ENSMUSG00000069713, Sgk1, Epb41l2,
Ncoa7, Gm31992, Mical1, Snx3, Mcm9, Msl3l2, Dnajb12, 1110002J07Rik, Gm26576, Jmjd1c, Ube2d1, Pdxk, ENSMUSG00000112021, Pwwp3a, 2310011J03Rik, Slc39a3, Tbxa2r, Hmg20b, Ascl4, Tmpo, Gm17745, Ube2n, Galnt4, Gm48768, Ppp1r12a,
Krr1, Llph, Tspan31, A730063M14Rik, Dtx3, F420014N23Rik, R3hdm2, Baz2a, Stat2, Pan2, Rnf41, Limk2, Osm, Nudcd3, A730071L15Rik, Tns3, Vps54, Gm12148, Thg1l, Zfp62, Mgat1, ENSMUSG00000093006, Rad50, Slc22a5, Gm12258,
Arf1, Ubb, ENSMUSG00000087120, Trpv2, ENSMUSG00000087058, Gm12309, Acap1, Med31, 4930563E22Rik, Mybbp1a, Inpp5k, Myo1c, Crk, Gm10392, Myo18a, Tefm, Cct6b, Zfp830, Rffl, Slfn5, Slfn9, Slfn3, Lrrc59, Spop, Sp2,
Mllt6, Snora21, Rpl23, Zpbp2, Nr1d1, Dnajc7, Dusp3, Cfap97d1, ENSMUSG00000085733, Kansl1, Mettl2, Taco1, ENSMUSG00000085255, Cog1, Caskin2, H3f3b, C1qtnf1, Ogfod3, Hexd, Cybc1, Sf3b6, Pum2, Rock2, Cpsf3, ENSMUSG00000062352,
Adam17, Gm49586, Rps7, Pik3cg, Sypl1, 4933406C10Rik, Prkch, Srsf5, ENSMUSG00000112880, Rbm25, Zfp410, Gm47484, Tmed8, Samd15, Ahsa1, Vipas39, ENSMUSG00000106561, Ccdc88c, Ifi27, Syne3, ENSMUSG00000102502, Ighv1-58, Klf6, Elmo1, H4c12,
H4c9, ENSMUSG00000085603, Dusp22, Serpinb6b, Nqo2, ENSMUSG00000114665, Nedd9, ENSMUSG00000114585, Tmem170b, Mylip, ENSMUSG00000097375, Gm37238, Fgd3, 4833439L19Rik, Rnf44, Nsd1, Gm48295, Naa35, Isca1, ENSMUSG00000089875, Gm47602, Rsl1, Slc12a7, Cast, Atg10,
A630019I02Rik, Polk, Cert1, Hexb, Ptcd2, Mrps27, Depdc1b, ENSMUSG00000090358, Map3k1, ENSMUSG00000085204, Arl15, Nnt, ENSMUSG00000116207, Zbtb35, Cep15, Gm49355, Il3ra, Ube2e1, Anxa11, Styx, Gmfb, ENSMUSG00000115410, Pck2, Dcaf11, ENSMUSG00000053588,
Zfp395, Elp3, Slc25a30, Rimoc1, Gm2093, Card6, Prkaa1, Nup155, Il7r, Zfp622, Laptm4b, Gm10384, Zfp706, Gm26766, Slc25a32, Dcaf13, Dscc1, Mtbp, Mrpl13, Lratd2, ENSMUSG00000097493, Asap1, Sla, Ly6e, Zfp623,
Zfp7, Gm49527, Ncf4, Rac2, Gm49510, Maff, Apobec3, Rps19bp1, Smdt1, Rapgef3, Tuba1c, Prr13, Tarbp2, Zfp263, Tfap4, Cpped1, Rrn3, Prkdc, Mcm4, Yars2, B3gnt5, Senp2, Gm15651, St6gal1, Rubcn,
Cct8, B130034C11Rik, Mis18a, Cfap298, ENSMUSG00000116607, Mir6367, Runx1, Setd4, Dop1b, ENSMUSG00000116927, Gm21926, Synj2, Rab40c, Itpr3, Ppil1, Gm50068, Myo1f, Supt3, Abcc10, Cul7, Cnpy3, Tnfsf14, Gm49909, Myl12a, Wdr43,
ENSMUSG00000117637, Ypel5, Cdc42ep3, Zfp36l2, Camkmt, Socs5, Msh6, Crem, Gm34804, Mir1893, Srp19, Brd8, Kif20a, Ctnna1, Ube2d2a, Tmco6, Rbm27, Gm4013, Dcp2, Fem1c, Ticam2, Cep120, C330018D20Rik, Rps14, Csnk1a1,
ENSMUSG00000118101, Mbd1, Rpl17, Snord58b, BC031181, Gm50313, Ier3ip1, ENSMUSG00000117732, Epg5, Slc66a2, Gm50424, Tesmin, Ndufs8, Rbm14, Gm21992, B3gat3, Tut1, Incenp, ENSMUSG00000118100, Gm50324, Cd5, ENSMUSG00000118027, D930032P07Rik, Insl6, Kif20b,
Fra10ac1, Scd2, Calhm2, Gm50394, Dennd10, Upf2, Gm37520, Il15ra, Vim, Mllt10, 4930426L09Rik, Pip4k2a, Gm13375, Apbb1ip, Pdss1, ENSMUSG00000069136, Acbd5, Ttf1, Setx, 6530402F18Rik, Set, Pkn3, Tbc1d13, Pdcl, Rabgap1,
Zbtb26, ENSMUSG00000084938, 4930555B11Rik, Tanc1, Rbms1, Dcaf17, Mettl8, Hat1, Spi1, Phf21a, ENSMUSG00000085261, Cd82, Iftap, Ldlrad3, Cdin1, Gm13977, Plcb2, Ganc, Ubr1, Zscan29, Atp8b4, AI847159, Gm14029, ENSMUSG00000082044, Xrn2,
Cstdc2, Acss1, E130215H24Rik, Asxl1, 2500004C02Rik, Uqcc1, Nfs1, Romo1, Rab5if, 5430405H02Rik, Snhg17, Ift52, Ttpal, Tomm34, Dbndd2, Cd40, Eya2, Rps21, Mir3091, Fndc11, Zgpat, Arfrp1, Pex2, Tpd52, Ca2,
Ect2, 1700125G22Rik, Zfp267, 4930577N17Rik, Serp1, Eif2a, Tmem154, Fbxw7, Rps3a1, Gm37933, Iqgap3, Khdc4, Gm43714, Dpm3, Pbxip1, Ube2q1, 4632404H12Rik, Atp8b2, Dennd4b, Golph3l, Gm42671, Plekho1, Bola1, H2ac18, Gm20634,
ENSMUSG00000105610, Polr3gl, Pex11b, Gm42957, Sec22b, Gm15999, Lrif1, Gnai3, Cyb561d1, Rnpc3, Rtca, Gm42928, Gm42929, Tifa, Elovl6, Gm35986, Pla2g12a, Aimp1, Tbck, Slc39a8, Bank1, Dnajb14, Lamtor3, Gm43689, Sh3glb1,
Prkacb, Dnajb4, Srsf11, Nsmaf, Tox, Plekhf2, Tstd3, Mms22l, Tzmp1, Topors, Atosb, Tesk1, Arhgef39, Hsdl2, Inip, Haus6, Rps6, Mllt3, Gm12631, Itgb3bp, Leprot, Pde4b, Dnai4, Pars2, Tmem59,
Tceanc2, Yipf1, Scp2, Tal1, Efcab14, Mob3c, Akr1a1, St3gal3, Cdc20, Zmpste24, Oscp1, Med18, Cnr2, Cdc42, Spen, Lzic, Nmnat1, Kcnab2, Tnfrsf14, Cdk11b, Gm16023, Ube2j2, Gm16008, AW011738, Noc2l,
Crot, ENSMUSG00000099209, Gm37153, Armc10, Fbxl13, Nub1, Prkag2, Dnajb6, ENSMUSG00000053121, Slc4a1ap, Supt7l, AI839979, Sh3bp2, Trmt44, Acox3, Stx18, Lcorl, Tlr6, Klhl5, Ugdh, ENSMUSG00000106282, Grsf1, Cnot6l, Mrpl1, Gm33370,
Cops4, ENSMUSG00000087786, Lrrc8c, Gfi1, Tmed5, Ficd, Ccdc62, Pitpnm2, Ddx55, Baz1b, Orai2, Ap4m1, Mcm7, Cox19, Gpr146, Spdye4b, Rbak, Rac1, Ccz1, ENSMUSG00000093856, Pomp, Coxfa4, Pot1a, Ahcyl2, Strip2,
Zc3hav1, Kdm7a, Gm49041, Braf, Trbv1, Gm38276, ENSMUSG00000093085, ENSMUSG00000081872, Herc6, ENSMUSG00000079511, Ccdc142, Mob1a, Tprkb, Nat8f1, ENSMUSG00000101655, 1600020E01Rik, Aplf, E230015B07Rik, Rab43, Isy1, ENSMUSG00000097693, 1810044D09Rik, Tmem43, Chchd4, Brpf1,
Il17re, Emc3, Fancd2, Tamm41, M6pr, Ptpn6, Gpr162, Ing4, Gm44597, ENSMUSG00000101191, Ferry3, BC035044, Cd69, Clec12a, Magohb, Gm44958, Aebp2, Cnot3, Epn1, Zfp324, ENSMUSG00000108807, Zfp93, Smg9, Snrpa, Actmap,
Itpkc, Prx, Zfp59, Sirt2, Nfkbib, Actn4, Psmd8, Catsperg1, Hcst, Lsr, Fam187b, Zfp175, Atf5, Nup62, Nosip, Prrg2, Gm45713, Flt3l, ENSMUSG00000076036, Nucb1, Ldha, Gm32633, Tm2d3, Ap3s2, ENSMUSG00000097699,
Vps33b, ENSMUSG00000085080, Clns1a, Rsf1os2, Fam168a, Xntrpc, Rnf121, Xndc1, Pgap2, Nup98, 1110004F10Rik, ENSMUSG00000087621, Dcun1d3, Tlcd3b, Taok2, AI467606, Gm21974, Vkorc1, Gm32816, Mki67, Chid1, Trappc5, Gm45231, Lig4, Abhd13,
Slc25a15, 1810012K16Rik, Gm45412, Golga7, Plekha2, Eif4ebp1, Fgf20, Micu3, Mir7666, Gmip, Zfp709, Prmt9, Usp38, Noazfp, Gm26887, Rnaseh2a, Gm27168, Nod2, ENSMUSG00000097194, E2f4, Ripor1, Carmil2, Ap1g1, Wwox, ENSMUSG00000097812,
Zc3h18, Cyba, Ankrd11, Gm45746, Gm10717, Tmem123, Endod1, Fbxl12, Ubl5, Dnmt1, Kri1, Carm1, Ldlr, ENSMUSG00000097155, Zbtb44, Srpra, Foxred1, Slc37a2, Gm48081, Ccdc15, Hspa8, Arhgef12, Mpzl3, Gm48840, Jaml,
Gm5617, Rbm7, Pih1d2, Nkapd1, Fdxacb1, Cfap68, Zc3h12c, Ireb2, Kif23, Dis3l, Ints14, ENSMUSG00000095892, Zfp609, Tcf12, Pigb, Pigbos1, Arpp19, Myo6, Phip, Cep162, U2surp, Gm28424, Gm38327, ENSMUSG00000085168, Dusp7,
Nprl2, Cyb561d2, Rbm6, Qars1, Arpp21, Ubp1, Cmtm6, Tgfbr2, Azi2, Tfe3, Was, Med14, Gm14634, Firre, Idh3g, Ssr4, Foxo4, Rpl36a, Apex2, Kdm5c, Zrsr2, Atp6v1h, Tram1, Ptp4a1, Cnnm3,
Unc50, Coa5, Mgat4a, Tsga10, Gm26805, Mfsd6, Sf3b1, Cflar, Ccnyl1, 2810408I11Rik, Pikfyve, ENSMUSG00000094655, ENSMUSG00000093843, Xrcc5, Tns1, Rufy4, Sp100, Gm17017, Cops7b, Ugt1a7c, Cops8, Lrrfip1, Rnu4atac, ENSMUSG00000107722, Insig2,
Gm37174, Ubxn4, Ctse, Gm37120, Rbbp5, 6030442K20Rik, ENSMUSG00000104509, Tpr, Odr4, Swt1, Trmt1l, Glul, Teddm2, Mir8114, Mr1, Tor1aip2, 4930523C07Rik, ENSMUSG00000104111, Mrps14, Nme7, Blzf1, Gm37856, Atf6, ENSMUSG00000053925, Fcgr2b,
Alyref2, ENSMUSG00000091993, ENSMUSG00000094668, Cd48, ENSMUSG00000103083, Itpkb, ENSMUSG00000055676, Gm18036, Tmem63a, Disp1, Rrp15, ENSMUSG00000097784, Flvcr1, A130010J15Rik, Traf3ip3, Plekhg1, Katna1, Adat2, Pex3, ENSMUSG00000019865, Vta1, Nhsl1, Mtfr2, ENSMUSG00000046463, Cep57l1,
Sesn1, P4ha1, Hk1, Hk1os, Gm49325, Syde1, Ndufs7, Atp8b3, Dohh, Washc4, Fbxo7, ENSMUSG00000097692, Slc25a3, Cdk17, Gm16155, Cep290, Tmtc3, Gm48851, Dyrk2, B4galnt1, Mars1, Arhgap9, Naca, Pym1, Selenom,
Myo1g, Ikzf1, ENSMUSG00000085652, Sec61g, Ugp2, Cct4, Rel, Eml6, Nprl3, Pwwp2a, Cyfip2, Cnot6, Maml1, Slc36a1, Trim11, 2310058D17Rik, Nlrp3, Med9, Med9os, Top3a, Adora2b, Lrrc75a, Mmgt2, Usp43, Ndel1,
Wrap53, Pafah1b1, Tsr1, ENSMUSG00000085088, Git1, Taok1, Pipox, Fam222b, Supt6, Sdf2, Lyrm9, ENSMUSG00000085941, Ksr1, Wsb1, Utp6, Psmd11, Rad51d, Slfn8, ENSMUSG00000083161, Slfnlnc, Heatr6, Appbp2, Appbp2os, Ppm1d, Pdk2,
Tac4, Gm11537, Kpnb1, Gm22059, Med24, Cnp, Coasy, Hexim1, Arhgap27os3, Nol11, Cdc42ep4, Gprc5c, Exoc7, Gm11729, Afmid, Tk1, Endov, A930037H05Rik, Dus1l, Qtgal, Itsn2, Gm3625, Ldah, Scfd1, ENSMUSG00000052673,
Arid4a, 3110056K07Rik, Actn1, Psen1, Riox1, Gm26571, Eif2b2, Gm48296, Atg2b, Gskip, Papola, Cyp46a1, ENSMUSG00000096150, Zkscan4, Zkscan8, H4c11, H4c6, H2bc4, H2ac6, BC005537, Gmds, ENSMUSG00000113965, ENSMUSG00000100760, Snrnp48, Ranbp9,
Fam8a1, Secisbp2, Sptlc1, Gm16578, Cltb, Tifab, Gm47918, Ercc6l2, Zfp458, Zfp58, Zfp87, Gm26965, Zfp729a, ENSMUSG00000114923, Fastkd3, Mtrr, Tent4a, Cetn3, ENSMUSG00000097793, Fam151b, ENSMUSG00000113631, Ankra2, Utp15, Btf3, Gm9828,
Fcho2, Il6st, Parp8, Oxsm, Gm47794, Ecd, Fam149b, Anxa7, Sec24c, Kat6b, Pde12, Mir7672, ENSMUSG00000096052, Arhgef3, Sh3bp5, Wdfy4, Dlgap5, Gm49342, Pnp, Sall2, Abhd4, Cdh24, Gm17606, Thtpa, Psme2,
Tm9sf1, Gm49747, Gmpr2, Nedd8, Ift88, Xpo4, Rnaseh2b, Fdft1, Nuggc, Pdlim2, Lpar6, Itm2b, ENSMUSG00000089733, Cog3, Naa16, Tbc1d4, Commd6, Fbxl3, Ndfip2, Gpr18, Selenop, Ptger4, ENSMUSG00000097805, Angpt1, Taf2,
Tyw2, Ndufb9, Tatdn1, Gm37947, Cyrib, ENSMUSG00000093387, Ptk2, Gm49066, 4933427E11Rik, Jrk, Plec, Cpsf1, C1qtnf6, Cyth4, Sh3bp1, Pla2g6, Mrtfa, Rbx1, Ep300, ENSMUSG00000080527, Parvg, 5031439G07Rik, Dennd6b, Sco2, Chkb,
ENSMUSG00000079242, Gm44502, Zcrb1, Pphln1, Ano6, I730030J21Rik, Sp1, Gm37322, Hmox2, Glyr1, Ubn1, Alg1, Nubp1, Socs1, Gspt1, Mir1945, A930007A09Rik, Mir484, Gm18334, Klhl24, Eif2b5, Alg3, Eef1akmt4, Eef1ece2, 2510009E07Rik,
Eif4a2, C730014E05Rik, Rtp4, Atp13a3, Ppp1r2, Dlg1, Parp9, Dtx3l, Eaf2, Golgb1, Gm49599, Hcls1, Polq, Tmem39a, Gm9968, Gtpbp8, Cd47, Scaf4, Prdm15, Scaf8, Tfb1m, 1700102H20Rik, Tagap, Pdcd2, Jpt2,
Rhot2, Zbtb9, Gm50253, Mapk14, BC004004, ENSMUSG00000117575, Vegfa, Mrps18a, Mad2l1bp, Gtpbp2, Tbcc, Treml2, Mocs1, Gm20540, Sgo1, Yju2, Gm16712, Sema6b, Khsrp, Gm17133, Lpin2, Rasgrp3, Strn, Heatr5b, Gpatch11,
Cebpz, Ndufaf7, Prkd3, Gm18832, ENSMUSG00000117361, Map3k8, 4833419F23Rik, Gm50096, Esco1, Snrpd1, Rbbp8, Gm50069, Gprasp3, Pik3c3, ENSMUSG00000089529, Stard4, ENSMUSG00000065145, Pcdhgc3, 1700086O06Rik, Nr3c1, ENSMUSG00000086600, Dctn4, Txnl1, Mppe1, Impa2,
4930503L19Rik, Stard6, Smad7, Gm20544, F830208F22Rik, Zfp236, Ptgr3, Tmx3, Mrpl11, Sf3b2, Gm50203, Gm37376, Vps51, Gm50198, Atl3, Taf6l, Zbtb3, Eef1g, Osbp, Vps13a, ENSMUSG00000046388, Plgrkt, Sgms1, Pcgf5, Gm27042
